megacystis-microcolon-intestinal hypoperistalsis syndrome 3
Homo sapiens, GenCC gene-disease validity submissions

Identifier: MONDO:0030294

Genes (1):
- LMOD1 (leiomodin 1): moderate (autosomal recessive, Ambry Genetics); limited (unknown, Labcorp Genetics (formerly Invitae)) PMID:28292896; moderate (autosomal recessive, PanelApp Australia) PMID:28292896
